Organism: Xenopus tropicalis
Source: Gene Ontology annotations
Aspect: biological process
Evidence codes: IBA biological aspect of ancestor

Genes annotated directly (1):
- spidr (scaffold protein involved in DNA repair): involved in, IBA

GO term: regulation of establishment of protein localization to chromosome
Any process that modulates the frequency, rate or extent of the directed movement of a protein to a specific location on a chromosome.
Identifier: GO:0070202
Synonyms: regulation of establishment of protein localisation to chromosome
Parent terms: is a regulation of establishment of protein localization
Regulates: regulates establishment of protein localization to chromosome
